Conus aulicus: curated Gene Ontology annotations
Source: UniProt-GOA
Evidence codes: EXP inferred from experiment

extracellular region (cellular component, GO:0005576)
- P56640 (Alpha-conotoxin AuIB): located in, EXP PMID:9786965
- P56639 (Alpha-conotoxin AuIA): located in, EXP PMID:9786965
- P56641 (Alpha-conotoxin AuIC): located in, EXP PMID:9786965
- P58849 (Conotoxin au5b): located in, EXP PMID:10521453
- P58848 (Conotoxin au5a): located in, EXP PMID:10521453
